# ZNF454 (zinc finger protein 454)

Organism: Homo sapiens
Source: ChEA3 tissue library, retina
Content: genes co-expressed with the factor in samples of this tissue

Co-expressed genes (300):
ZBTB10, PHIP, CSRNP3, ANKRD20A2P, PURG, ZNF704, TRIM13, RFX3, PCDHB3, LRRTM3, TTC23L, CDH12P2, ZKSCAN7, CREB1, ZNF596, TRDMT1, CHD7, ADGRL3, MEIS1, SLCO5A1, N4BP2, LGR4, CPSF6, ZNF354C, NEUROG2,
PGAP1, SSBP2, THSD7A, STOX2, ZNF292, ZSCAN23, NRARP, ZFP2, P2RY12, ADGRL2, PGBD4P3, RP11-611L7.2, ADGRB3, RORB, RP11-488L18.6, ZNF608, CYP7B1, TTC21B, ZNF214, PPIEL, BHLHE22, SENP7, EFCAB7, RP11-3B12.4, RBM12B,
PROKR1, EIF3EP1, ZNF572, PCDHB19P, RP11-524C21.1, ZFP62, KIAA1958, EPC2, ZNF84, MAGI1, OSGEPL1, NAA16, FUT9, TOP2B, SEPSECS, RP11-562I5.1, ATF7IP, PRDM13, ZNF678, ZNF189, RPL12P30, CCDC88A, UBR5, P2RY1, ILDR2,
PTPRZ1, ZNF660, LHX9, FZD3, HECTD2, LCORL, ZFP37, NKTR, TET1, ZNF662, SORCS1, KALRN, BTNL2, CEP68, CXXC4, STAG1, RP4-777O23.3, DPY19L2, PTPRG, CTD-2517O10.5, WDR33, RP4-635E18.9, MATR3, TDRD6, RP11-553K23.2,
PCM1, ZNF138, ZMYM2, ZNF140, ZNF385D, NWD2, TRIM71, GTF2I, TRIM24, ZEB2, NSUN6, FOXP2, TNKS, PTPRD, BAZ2B, PTPRQ, FRYL, RGS22, SF3B1, PCDHB18P, FAM184B, SCYL3, CRACD, KMT5B, ZNF10,
ZNF879, EMSY, ZBTB37, TRIM33, ZNF248, ACVR2B, PABPC1P7, MAB21L1, SAMTOR, RP11-203L2.3, CREBZF, ZNF502, GPM6A, NSD3, RCOR3, RPSAP41, RP11-342L8.2, NBEA, CCNT2, QTMAN, FAM184A, NR2E1, TAS2R10, ZBTB41, TFDP2,
ARHGEF26, CENPC, C9orf72, C8orf44, RP11-183E9.2, THAP9, GLCCI1, MTF2, LRP6, GTF2IRD2B, STON1, GLYATL1P2, CTD-2195M15.1, CR848007.2, AMER2, ZNF117, KCNMB4, TPTE2P1, CNTRL, TAFA2, MYB, PHF20L1, SNRPGP10, RP11-295P9.13, LRRC7,
ASCL1, TIA1, PAPOLG, PAN3, RP11-159H10.1, MAPK8, ZNF197, RP3-403A15.5, NPY1R, RP11-195B21.3, FBXW7, RASGEF1B, ST13P20, CBLB, MAEL, POU2F1, CASD1, RP11-480N24.4, ASPRV1, COL6A6, ZNF638, PLPPR1, ACVR2A, PLXNC1, SMARCAD1,
NR2C2, PDE7A, FZD5, AKT3, RP11-488L18.3, MED13L, SECISBP2, DENND11, PCDHB12, TPTE2P5, IMMP1L, KBTBD6, SOX4, KLHL7, ZFYVE16, SRGAP3, ANGPTL1, C2CD5, UBN2, MASP2, HMGB1P41, IL17RB, STXBP5L, GRIP1, SNCAIP,
SPAST, NAT8, AASDH, LZTFL1, FAM117B, MSL2, CRBN, SLC10A7, MARCKS, DCLK2, CNOT2, TRAPPC11, NR2C1, BTG1P1, CNOT6L, MON2, RNF144A, DCAF16, CRIP3, ZNF732, DLL1, AC092835.2, GXYLT1P3, CTC-563A5.4, ADH1A,
RP11-213G2.3, ZNF300P1, ZNF3, ANKRD26P4, TRMT13, SATB1, PHF14, MTERF2, CNTNAP3P1, DMTF1, ERV3-1, BACH2, CAND1, PDIK1L, RP3-465N24.5, SPINK7, RP11-98H4.4, NHLRC2, RP3-382I10.3, RP3-382I10.7, ZNF518A, ZNF141, WDFY3, SLC2A3P2, ZBED8,
ZNF33B, DHX36, NHLRC3, TRIM60P18, AGAP4, CLVS1, PUM2, CBR4, SNAPC3, RP4-730K3.3, MOB3B, NCAM1, CTC-493P15.2, ZC3H12C, AC125232.1, DST, RMDN2, KIDINS220, GLI3, AIF1L, PCDHB15, CLASP2, HADHAP1, EGFEM1P, ADAM1B
